Organism: Drosophila melanogaster
Source: FlyEnrichr library GO Molecular Function 2018
Set type: genes annotated to a Gene Ontology molecular function

Genes (35):
Acer, Afg3l2, Ance, Ance-2, Ance-3, Ance-4, CG11771, CG3107, CG6168, CG7791, CG8728, CSN5, eIF3h, Kul, kuz, Meltrin, Mmp2, Nep1, Nep2, Nep3, Nep4, Nep5, Rpn11, S2P, Semp1,
Spg7, Sras, ste24a, ste24b, ste24c, stl, Tace, tld, UQCR-C1, UQCR-C2

Gene set: metallopeptidase activity (GO:0008237)
